Organism: Homo sapiens
Source: miEAA, GO Annotations indirect mature (part 1 of 2)

microRNAs (1797):
hsa-let-7a-2-3p, hsa-let-7a-3p, hsa-let-7a-5p, hsa-let-7b-3p, hsa-let-7b-5p, hsa-let-7c-3p, hsa-let-7c-5p, hsa-let-7d-5p, hsa-let-7e-5p, hsa-let-7f-1-3p, hsa-let-7f-2-3p, hsa-let-7f-5p, hsa-let-7g-3p, hsa-let-7g-5p, hsa-let-7i-3p, hsa-let-7i-5p, hsa-miR-1-3p, hsa-miR-100-3p, hsa-miR-100-5p, hsa-miR-101-3p, hsa-miR-103a-3p, hsa-miR-103b, hsa-miR-105-5p, hsa-miR-106a-3p, hsa-miR-106a-5p,
hsa-miR-106b-3p, hsa-miR-106b-5p, hsa-miR-107, hsa-miR-10a-3p, hsa-miR-10a-5p, hsa-miR-10b-3p, hsa-miR-10b-5p, hsa-miR-1178-3p, hsa-miR-1179, hsa-miR-1180-5p, hsa-miR-1183, hsa-miR-1185-1-3p, hsa-miR-1185-2-3p, hsa-miR-1185-5p, hsa-miR-1197, hsa-miR-1200, hsa-miR-1203, hsa-miR-1207-5p, hsa-miR-1208, hsa-miR-122-5p, hsa-miR-1224-3p, hsa-miR-1224-5p, hsa-miR-1225-3p, hsa-miR-1226-3p, hsa-miR-1226-5p,
hsa-miR-1227-3p, hsa-miR-1227-5p, hsa-miR-1228-3p, hsa-miR-1229-3p, hsa-miR-1229-5p, hsa-miR-122b-5p, hsa-miR-1233-3p, hsa-miR-1233-5p, hsa-miR-1236-3p, hsa-miR-1237-3p, hsa-miR-1237-5p, hsa-miR-1238-3p, hsa-miR-124-3p, hsa-miR-124-5p, hsa-miR-1245a, hsa-miR-1245b-3p, hsa-miR-1247-3p, hsa-miR-1248, hsa-miR-1249-5p, hsa-miR-1250-3p, hsa-miR-1250-5p, hsa-miR-1251-5p, hsa-miR-1252-5p, hsa-miR-1253, hsa-miR-1255a,
hsa-miR-1255b-5p, hsa-miR-1257, hsa-miR-1258, hsa-miR-125a-3p, hsa-miR-125a-5p, hsa-miR-125b-1-3p, hsa-miR-125b-5p, hsa-miR-126-3p, hsa-miR-126-5p, hsa-miR-1260b, hsa-miR-1262, hsa-miR-1264, hsa-miR-1265, hsa-miR-1266-3p, hsa-miR-1266-5p, hsa-miR-1267, hsa-miR-127-3p, hsa-miR-127-5p, hsa-miR-1270, hsa-miR-1271-3p, hsa-miR-1271-5p, hsa-miR-1272, hsa-miR-1273h-5p, hsa-miR-1275, hsa-miR-1276,
hsa-miR-1277-5p, hsa-miR-1279, hsa-miR-128-1-5p, hsa-miR-128-2-5p, hsa-miR-128-3p, hsa-miR-1281, hsa-miR-1282, hsa-miR-1283, hsa-miR-1284, hsa-miR-1285-3p, hsa-miR-1287-3p, hsa-miR-1287-5p, hsa-miR-1289, hsa-miR-129-1-3p, hsa-miR-129-2-3p, hsa-miR-129-5p, hsa-miR-1290, hsa-miR-1291, hsa-miR-1292-3p, hsa-miR-1294, hsa-miR-1295b-5p, hsa-miR-1296-3p, hsa-miR-1296-5p, hsa-miR-1297, hsa-miR-1298-5p,
hsa-miR-1301-3p, hsa-miR-1304-3p, hsa-miR-1305, hsa-miR-130a-3p, hsa-miR-130a-5p, hsa-miR-130b-3p, hsa-miR-130b-5p, hsa-miR-132-3p, hsa-miR-1321, hsa-miR-1322, hsa-miR-1324, hsa-miR-133a-3p, hsa-miR-133a-5p, hsa-miR-133b, hsa-miR-134-3p, hsa-miR-134-5p, hsa-miR-1343-3p, hsa-miR-1343-5p, hsa-miR-135a-3p, hsa-miR-135a-5p, hsa-miR-135b-3p, hsa-miR-135b-5p, hsa-miR-136-3p, hsa-miR-136-5p, hsa-miR-137-3p,
hsa-miR-138-1-3p, hsa-miR-138-2-3p, hsa-miR-138-5p, hsa-miR-139-5p, hsa-miR-140-5p, hsa-miR-141-3p, hsa-miR-141-5p, hsa-miR-142-3p, hsa-miR-142-5p, hsa-miR-143-3p, hsa-miR-143-5p, hsa-miR-144-3p, hsa-miR-144-5p, hsa-miR-145-3p, hsa-miR-145-5p, hsa-miR-1468-3p, hsa-miR-1469, hsa-miR-146a-3p, hsa-miR-146a-5p, hsa-miR-146b-3p, hsa-miR-146b-5p, hsa-miR-1470, hsa-miR-147a, hsa-miR-148a-3p, hsa-miR-148b-3p,
hsa-miR-148b-5p, hsa-miR-149-3p, hsa-miR-149-5p, hsa-miR-150-3p, hsa-miR-150-5p, hsa-miR-151a-3p, hsa-miR-151a-5p, hsa-miR-152-3p, hsa-miR-152-5p, hsa-miR-153-3p, hsa-miR-153-5p, hsa-miR-1537-5p, hsa-miR-154-5p, hsa-miR-155-3p, hsa-miR-155-5p, hsa-miR-1587, hsa-miR-15a-3p, hsa-miR-15a-5p, hsa-miR-15b-3p, hsa-miR-15b-5p, hsa-miR-16-1-3p, hsa-miR-16-2-3p, hsa-miR-16-5p, hsa-miR-17-5p, hsa-miR-181a-5p,
hsa-miR-181b-2-3p, hsa-miR-181b-3p, hsa-miR-181b-5p, hsa-miR-181c-5p, hsa-miR-181d-3p, hsa-miR-181d-5p, hsa-miR-182-3p, hsa-miR-182-5p, hsa-miR-1825, hsa-miR-1827, hsa-miR-183-3p, hsa-miR-183-5p, hsa-miR-184, hsa-miR-185-3p, hsa-miR-185-5p, hsa-miR-186-3p, hsa-miR-186-5p, hsa-miR-187-5p, hsa-miR-188-5p, hsa-miR-18a-3p, hsa-miR-18a-5p, hsa-miR-18b-5p, hsa-miR-1908-5p, hsa-miR-1909-3p, hsa-miR-190a-3p,
hsa-miR-190b-5p, hsa-miR-191-5p, hsa-miR-1910-3p, hsa-miR-1910-5p, hsa-miR-1911-3p, hsa-miR-1911-5p, hsa-miR-1912-3p, hsa-miR-1913, hsa-miR-1914-3p, hsa-miR-1914-5p, hsa-miR-1915-3p, hsa-miR-1915-5p, hsa-miR-192-3p, hsa-miR-192-5p, hsa-miR-193a-3p, hsa-miR-193a-5p, hsa-miR-193b-3p, hsa-miR-193b-5p, hsa-miR-194-3p, hsa-miR-194-5p, hsa-miR-195-3p, hsa-miR-195-5p, hsa-miR-196a-3p, hsa-miR-196a-5p, hsa-miR-196b-5p,
hsa-miR-197-3p, hsa-miR-197-5p, hsa-miR-1972, hsa-miR-1976, hsa-miR-198, hsa-miR-199a-3p, hsa-miR-199a-5p, hsa-miR-199b-3p, hsa-miR-199b-5p, hsa-miR-19a-3p, hsa-miR-19a-5p, hsa-miR-19b-1-5p, hsa-miR-19b-2-5p, hsa-miR-19b-3p, hsa-miR-200a-3p, hsa-miR-200b-3p, hsa-miR-200c-3p, hsa-miR-200c-5p, hsa-miR-202-3p, hsa-miR-202-5p, hsa-miR-203a-3p, hsa-miR-203a-5p, hsa-miR-203b-3p, hsa-miR-204-3p, hsa-miR-204-5p,
hsa-miR-205-5p, hsa-miR-2053, hsa-miR-2054, hsa-miR-206, hsa-miR-208a-5p, hsa-miR-208b-5p, hsa-miR-20a-3p, hsa-miR-20a-5p, hsa-miR-20b-3p, hsa-miR-20b-5p, hsa-miR-21-5p, hsa-miR-210-3p, hsa-miR-210-5p, hsa-miR-211-3p, hsa-miR-211-5p, hsa-miR-2110, hsa-miR-2113, hsa-miR-2114-3p, hsa-miR-2114-5p, hsa-miR-2115-3p, hsa-miR-2116-3p, hsa-miR-2116-5p, hsa-miR-212-3p, hsa-miR-214-3p, hsa-miR-214-5p,
hsa-miR-215-3p, hsa-miR-215-5p, hsa-miR-216a-3p, hsa-miR-216a-5p, hsa-miR-216b-3p, hsa-miR-216b-5p, hsa-miR-217-5p, hsa-miR-218-1-3p, hsa-miR-218-2-3p, hsa-miR-218-5p, hsa-miR-219a-1-3p, hsa-miR-219a-2-3p, hsa-miR-22-3p, hsa-miR-22-5p, hsa-miR-221-3p, hsa-miR-221-5p, hsa-miR-222-3p, hsa-miR-222-5p, hsa-miR-223-3p, hsa-miR-223-5p, hsa-miR-224-3p, hsa-miR-224-5p, hsa-miR-2276-5p, hsa-miR-2277-5p, hsa-miR-2278,
hsa-miR-2355-5p, hsa-miR-23a-3p, hsa-miR-23a-5p, hsa-miR-23b-3p, hsa-miR-23b-5p, hsa-miR-23c, hsa-miR-24-1-5p, hsa-miR-24-2-5p, hsa-miR-24-3p, hsa-miR-2467-3p, hsa-miR-2467-5p, hsa-miR-25-3p, hsa-miR-2681-5p, hsa-miR-2682-5p, hsa-miR-26a-1-3p, hsa-miR-26a-5p, hsa-miR-26b-3p, hsa-miR-26b-5p, hsa-miR-27a-3p, hsa-miR-27a-5p, hsa-miR-27b-3p, hsa-miR-27b-5p, hsa-miR-28-3p, hsa-miR-28-5p, hsa-miR-296-3p,
hsa-miR-296-5p, hsa-miR-297, hsa-miR-298, hsa-miR-299-3p, hsa-miR-299-5p, hsa-miR-29a-3p, hsa-miR-29a-5p, hsa-miR-29b-1-5p, hsa-miR-29b-3p, hsa-miR-29c-3p, hsa-miR-300, hsa-miR-301a-3p, hsa-miR-301a-5p, hsa-miR-301b-3p, hsa-miR-301b-5p, hsa-miR-302a-3p, hsa-miR-302a-5p, hsa-miR-302b-3p, hsa-miR-302c-3p, hsa-miR-302c-5p, hsa-miR-302d-3p, hsa-miR-302e, hsa-miR-302f, hsa-miR-3065-5p, hsa-miR-3074-3p,
hsa-miR-3074-5p, hsa-miR-30a-3p, hsa-miR-30a-5p, hsa-miR-30b-3p, hsa-miR-30b-5p, hsa-miR-30c-1-3p, hsa-miR-30c-2-3p, hsa-miR-30c-5p, hsa-miR-30d-3p, hsa-miR-30d-5p, hsa-miR-30e-3p, hsa-miR-30e-5p, hsa-miR-31-3p, hsa-miR-31-5p, hsa-miR-3116, hsa-miR-3117-3p, hsa-miR-3117-5p, hsa-miR-3119, hsa-miR-3120-3p, hsa-miR-3120-5p, hsa-miR-3121-3p, hsa-miR-3121-5p, hsa-miR-3122, hsa-miR-3123, hsa-miR-3124-3p,
hsa-miR-3125, hsa-miR-3126-3p, hsa-miR-3126-5p, hsa-miR-3127-3p, hsa-miR-3127-5p, hsa-miR-3128, hsa-miR-3129-3p, hsa-miR-3130-3p, hsa-miR-3130-5p, hsa-miR-3132, hsa-miR-3133, hsa-miR-3135a, hsa-miR-3135b, hsa-miR-3138, hsa-miR-3140-3p, hsa-miR-3140-5p, hsa-miR-3143, hsa-miR-3144-5p, hsa-miR-3145-3p, hsa-miR-3145-5p, hsa-miR-3148, hsa-miR-3149, hsa-miR-3150a-3p, hsa-miR-3150b-3p, hsa-miR-3151-3p,
hsa-miR-3152-3p, hsa-miR-3152-5p, hsa-miR-3153, hsa-miR-3154, hsa-miR-3155a, hsa-miR-3155b, hsa-miR-3156-3p, hsa-miR-3158-5p, hsa-miR-3160-3p, hsa-miR-3160-5p, hsa-miR-3162-5p, hsa-miR-3163, hsa-miR-3165, hsa-miR-3167, hsa-miR-3169, hsa-miR-3170, hsa-miR-3171, hsa-miR-3173-3p, hsa-miR-3174, hsa-miR-3175, hsa-miR-3178, hsa-miR-3179, hsa-miR-3180, hsa-miR-3180-3p, hsa-miR-3180-5p,
hsa-miR-3183, hsa-miR-3184-3p, hsa-miR-3184-5p, hsa-miR-3185, hsa-miR-3186-5p, hsa-miR-3187-3p, hsa-miR-3187-5p, hsa-miR-3189-5p, hsa-miR-3190-3p, hsa-miR-3190-5p, hsa-miR-3191-3p, hsa-miR-3191-5p, hsa-miR-3192-3p, hsa-miR-3192-5p, hsa-miR-3196, hsa-miR-3198, hsa-miR-32-3p, hsa-miR-32-5p, hsa-miR-3202, hsa-miR-320a-3p, hsa-miR-320b, hsa-miR-320c, hsa-miR-320d, hsa-miR-323a-5p, hsa-miR-323b-3p,
hsa-miR-323b-5p, hsa-miR-324-3p, hsa-miR-324-5p, hsa-miR-326, hsa-miR-328-3p, hsa-miR-328-5p, hsa-miR-329-3p, hsa-miR-329-5p, hsa-miR-330-3p, hsa-miR-330-5p, hsa-miR-331-3p, hsa-miR-331-5p, hsa-miR-335-3p, hsa-miR-335-5p, hsa-miR-337-3p, hsa-miR-338-3p, hsa-miR-338-5p, hsa-miR-339-3p, hsa-miR-339-5p, hsa-miR-33a-3p, hsa-miR-33a-5p, hsa-miR-33b-3p, hsa-miR-33b-5p, hsa-miR-340-3p, hsa-miR-340-5p,
hsa-miR-342-3p, hsa-miR-342-5p, hsa-miR-345-3p, hsa-miR-346, hsa-miR-34a-3p, hsa-miR-34a-5p, hsa-miR-34b-3p, hsa-miR-34b-5p, hsa-miR-34c-5p, hsa-miR-3529-3p, hsa-miR-3529-5p, hsa-miR-3605-5p, hsa-miR-3606-3p, hsa-miR-3606-5p, hsa-miR-3609, hsa-miR-361-3p, hsa-miR-361-5p, hsa-miR-3611, hsa-miR-3612, hsa-miR-3613-3p, hsa-miR-3613-5p, hsa-miR-3614-3p, hsa-miR-3614-5p, hsa-miR-3616-3p, hsa-miR-3617-3p,
hsa-miR-3619-3p, hsa-miR-3619-5p, hsa-miR-362-3p, hsa-miR-3620-3p, hsa-miR-3620-5p, hsa-miR-3622a-3p, hsa-miR-3622a-5p, hsa-miR-3622b-3p, hsa-miR-3622b-5p, hsa-miR-363-3p, hsa-miR-363-5p, hsa-miR-3646, hsa-miR-3650, hsa-miR-3651, hsa-miR-3652, hsa-miR-3657, hsa-miR-3658, hsa-miR-365a-3p, hsa-miR-3660, hsa-miR-3661, hsa-miR-3662, hsa-miR-3663-5p, hsa-miR-3664-3p, hsa-miR-3664-5p, hsa-miR-3665,
hsa-miR-3666, hsa-miR-3667-3p, hsa-miR-3668, hsa-miR-367-3p, hsa-miR-367-5p, hsa-miR-3670, hsa-miR-3671, hsa-miR-3672, hsa-miR-3674, hsa-miR-3675-3p, hsa-miR-3675-5p, hsa-miR-3677-5p, hsa-miR-3679-3p, hsa-miR-3679-5p, hsa-miR-3680-3p, hsa-miR-3680-5p, hsa-miR-3681-3p, hsa-miR-3682-3p, hsa-miR-3685, hsa-miR-3688-5p, hsa-miR-3689a-3p, hsa-miR-3689b-3p, hsa-miR-3689c, hsa-miR-3689d, hsa-miR-369-3p,
hsa-miR-369-5p, hsa-miR-3690, hsa-miR-3691-5p, hsa-miR-3692-3p, hsa-miR-3692-5p, hsa-miR-370-3p, hsa-miR-3714, hsa-miR-371a-3p, hsa-miR-371a-5p, hsa-miR-371b-3p, hsa-miR-371b-5p, hsa-miR-372-3p, hsa-miR-372-5p, hsa-miR-373-3p, hsa-miR-373-5p, hsa-miR-374a-5p, hsa-miR-374b-5p, hsa-miR-374c-5p, hsa-miR-375-3p, hsa-miR-376b-5p, hsa-miR-376c-3p, hsa-miR-376c-5p, hsa-miR-377-3p, hsa-miR-377-5p, hsa-miR-378a-3p,
hsa-miR-378a-5p, hsa-miR-378b, hsa-miR-378c, hsa-miR-378d, hsa-miR-378e, hsa-miR-378f, hsa-miR-378h, hsa-miR-378i, hsa-miR-378j, hsa-miR-379-3p, hsa-miR-379-5p, hsa-miR-380-3p, hsa-miR-381-3p, hsa-miR-381-5p, hsa-miR-382-5p, hsa-miR-383-3p, hsa-miR-383-5p, hsa-miR-384, hsa-miR-3909, hsa-miR-3910, hsa-miR-3911, hsa-miR-3912-5p, hsa-miR-3913-5p, hsa-miR-3916, hsa-miR-3918,
hsa-miR-3919, hsa-miR-3920, hsa-miR-3921, hsa-miR-3924, hsa-miR-3925-3p, hsa-miR-3926, hsa-miR-3927-3p, hsa-miR-3929, hsa-miR-3934-3p, hsa-miR-3934-5p, hsa-miR-3935, hsa-miR-3937, hsa-miR-3940-3p, hsa-miR-3940-5p, hsa-miR-3941, hsa-miR-3942-3p, hsa-miR-3942-5p, hsa-miR-3943, hsa-miR-3944-5p, hsa-miR-3973, hsa-miR-3977, hsa-miR-3978, hsa-miR-409-3p, hsa-miR-410-3p, hsa-miR-411-3p,
hsa-miR-411-5p, hsa-miR-412-3p, hsa-miR-421, hsa-miR-422a, hsa-miR-423-3p, hsa-miR-423-5p, hsa-miR-424-5p, hsa-miR-425-5p, hsa-miR-4251, hsa-miR-4252, hsa-miR-4256, hsa-miR-4257, hsa-miR-4258, hsa-miR-4260, hsa-miR-4261, hsa-miR-4262, hsa-miR-4263, hsa-miR-4264, hsa-miR-4266, hsa-miR-4267, hsa-miR-4268, hsa-miR-4269, hsa-miR-4270, hsa-miR-4271, hsa-miR-4273,
hsa-miR-4276, hsa-miR-4277, hsa-miR-4278, hsa-miR-4279, hsa-miR-4282, hsa-miR-4283, hsa-miR-4284, hsa-miR-4286, hsa-miR-4287, hsa-miR-429, hsa-miR-4290, hsa-miR-4291, hsa-miR-4292, hsa-miR-4293, hsa-miR-4294, hsa-miR-4295, hsa-miR-4300, hsa-miR-4301, hsa-miR-4302, hsa-miR-4305, hsa-miR-4306, hsa-miR-4307, hsa-miR-4308, hsa-miR-4309, hsa-miR-431-5p,
hsa-miR-4310, hsa-miR-4311, hsa-miR-4313, hsa-miR-4315, hsa-miR-4319, hsa-miR-432-3p, hsa-miR-4320, hsa-miR-4323, hsa-miR-4324, hsa-miR-4326, hsa-miR-4328, hsa-miR-433-3p, hsa-miR-4330, hsa-miR-4418, hsa-miR-4420, hsa-miR-4421, hsa-miR-4422, hsa-miR-4423-5p, hsa-miR-4424, hsa-miR-4425, hsa-miR-4427, hsa-miR-4428, hsa-miR-4429, hsa-miR-4430, hsa-miR-4433a-3p,
hsa-miR-4433b-3p, hsa-miR-4434, hsa-miR-4435, hsa-miR-4436a, hsa-miR-4436b-3p, hsa-miR-4436b-5p, hsa-miR-4437, hsa-miR-4438, hsa-miR-4441, hsa-miR-4445-5p, hsa-miR-4446-5p, hsa-miR-4447, hsa-miR-4448, hsa-miR-4450, hsa-miR-4451, hsa-miR-4452, hsa-miR-4455, hsa-miR-4457, hsa-miR-4458, hsa-miR-4460, hsa-miR-4463, hsa-miR-4464, hsa-miR-4465, hsa-miR-4467, hsa-miR-4468,
hsa-miR-4469, hsa-miR-4470, hsa-miR-4471, hsa-miR-4472, hsa-miR-4473, hsa-miR-4474-5p, hsa-miR-4475, hsa-miR-4476, hsa-miR-4477b, hsa-miR-4478, hsa-miR-448, hsa-miR-4480, hsa-miR-4481, hsa-miR-4482-5p, hsa-miR-4486, hsa-miR-4487, hsa-miR-4488, hsa-miR-4489, hsa-miR-4490, hsa-miR-4491, hsa-miR-4492, hsa-miR-4493, hsa-miR-4495, hsa-miR-4496, hsa-miR-4498,
hsa-miR-4499, hsa-miR-449a, hsa-miR-449b-3p, hsa-miR-449b-5p, hsa-miR-449c-5p, hsa-miR-4500, hsa-miR-4502, hsa-miR-4504, hsa-miR-4505, hsa-miR-4506, hsa-miR-4507, hsa-miR-4508, hsa-miR-4509, hsa-miR-450a-1-3p, hsa-miR-450a-2-3p, hsa-miR-450b-5p, hsa-miR-4510, hsa-miR-4514, hsa-miR-4516, hsa-miR-4517, hsa-miR-4518, hsa-miR-451a, hsa-miR-451b, hsa-miR-452-5p, hsa-miR-4520-3p,
hsa-miR-4521, hsa-miR-4522, hsa-miR-4523, hsa-miR-4524a-3p, hsa-miR-4524a-5p, hsa-miR-4524b-3p, hsa-miR-4524b-5p, hsa-miR-4525, hsa-miR-4526, hsa-miR-4530, hsa-miR-4531, hsa-miR-4533, hsa-miR-4534, hsa-miR-4536-5p, hsa-miR-4537, hsa-miR-454-3p, hsa-miR-4540, hsa-miR-455-3p, hsa-miR-4632-3p, hsa-miR-4632-5p, hsa-miR-4633-5p, hsa-miR-4638-3p, hsa-miR-4639-3p, hsa-miR-4639-5p, hsa-miR-4640-3p,
hsa-miR-4640-5p, hsa-miR-4642, hsa-miR-4643, hsa-miR-4644, hsa-miR-4645-3p, hsa-miR-4645-5p, hsa-miR-4646-5p, hsa-miR-4648, hsa-miR-4649-3p, hsa-miR-4649-5p, hsa-miR-4650-3p, hsa-miR-4650-5p, hsa-miR-4651, hsa-miR-4652-3p, hsa-miR-4652-5p, hsa-miR-4653-3p, hsa-miR-4653-5p, hsa-miR-4654, hsa-miR-4656, hsa-miR-4657, hsa-miR-4659a-3p, hsa-miR-4659a-5p, hsa-miR-4659b-3p, hsa-miR-4659b-5p, hsa-miR-4661-3p,
hsa-miR-4662a-5p, hsa-miR-4664-5p, hsa-miR-4665-5p, hsa-miR-4666a-3p, hsa-miR-4666a-5p, hsa-miR-4667-3p, hsa-miR-4667-5p, hsa-miR-4668-3p, hsa-miR-4668-5p, hsa-miR-4669, hsa-miR-4670-3p, hsa-miR-4671-3p, hsa-miR-4671-5p, hsa-miR-4673, hsa-miR-4674, hsa-miR-4675, hsa-miR-4676-5p, hsa-miR-4677-5p, hsa-miR-4678, hsa-miR-4680-3p, hsa-miR-4680-5p, hsa-miR-4682, hsa-miR-4683, hsa-miR-4684-3p, hsa-miR-4684-5p,
hsa-miR-4685-3p, hsa-miR-4685-5p, hsa-miR-4686, hsa-miR-4687-3p, hsa-miR-4687-5p, hsa-miR-4689, hsa-miR-4691-3p, hsa-miR-4691-5p, hsa-miR-4692, hsa-miR-4693-3p, hsa-miR-4694-3p, hsa-miR-4695-5p, hsa-miR-4696, hsa-miR-4697-3p, hsa-miR-4697-5p, hsa-miR-4698, hsa-miR-4699-3p, hsa-miR-4699-5p, hsa-miR-4700-3p, hsa-miR-4700-5p, hsa-miR-4701-3p, hsa-miR-4701-5p, hsa-miR-4703-5p, hsa-miR-4704-3p, hsa-miR-4705,
hsa-miR-4708-3p, hsa-miR-4708-5p, hsa-miR-4709-3p, hsa-miR-4710, hsa-miR-4711-3p, hsa-miR-4711-5p, hsa-miR-4713-3p, hsa-miR-4714-3p, hsa-miR-4716-3p, hsa-miR-4716-5p, hsa-miR-4717-3p, hsa-miR-4718, hsa-miR-4719, hsa-miR-4720-5p, hsa-miR-4721, hsa-miR-4722-3p, hsa-miR-4722-5p, hsa-miR-4723-3p, hsa-miR-4723-5p, hsa-miR-4724-3p, hsa-miR-4724-5p, hsa-miR-4725-3p, hsa-miR-4726-5p, hsa-miR-4727-3p, hsa-miR-4728-5p

microRNA set: protein heterodimerization activity (GO:0046982)
